GO term: vocal learning
Species: Gallus gallus
Database: Gene Ontology annotations
Description: A behavioral process whose outcome is a relatively long-lasting behavioral change whereby an organism modifies innate vocalizations to imitate sounds produced by others.
Identifier: GO:0042297
Parent terms: is a auditory behavior; is a imitative learning; is a learned vocalization behavior or vocal learning
Aspect: biological process
Evidence codes: IEA electronic annotation

Genes annotated directly (3):
- CNTNAP2 (contactin associated protein 2): involved in, IEA
- STRA6 (stimulated by retinoic acid 6): involved in, IEA
- HTT (huntingtin): involved in, IEA
